Organism: Homo sapiens
Source: GTRD 20.06 (part 6 of 7)
Method: at least one ChIP-seq meta-cluster of the factor in the promoter, -1000 to +100 bp from the transcription start site

Bound genes, continued:
NEFH GRTP1-AS1 WDR3 TDG POPDC1-AS1 PHF6 ARMC9 COL25A1 Z93930.3 TMLHE AC005618.1 MAP2K4 SP1 MROH7 SIKE1 ENSG00000271918 DCBLD2 SLC4A7 NOL4L TMEM17 SORBS1 DDX10 PECAM1 MAGT1 ATP5MF
NRK ENSG00000269859 LINC03051 LINC02026 NMD3 EMG1 AC092279.1 ENSG00000166848 WTIP ENSG00000248491 CNTNAP5-DT KLHDC2 LMBR1 RNU6-993P RNF114 SHISAL2A STX7 IFTAP BAK1 SCARF2 DNAJA1 HLA-DRB5 COX6B2 E2F2 TMEM184C
AP1S2 WDR11-DT FBXO34-AS1 DISP1 MIR100HG PCYOX1 ENSG00000259275 P2RX2 PAN3 AC079336.1 AC078850.2 LINC01224 ENSG00000224032 LINC01229 ENSG00000269026 CA8 NAXE HOOK1 AC112907.3 IGBP1 ENSG00000281311 BBC3 WIPI2 PACSIN2 LARP7
PRSS27 MAD2L1BP KLHL25 AL021578.1 ENSG00000219891 ZKSCAN3 RPL31 TAF4B PTS BHLHE41 AL157813.1 ATP6V1C2 C8orf58 GXYLT2 OTUD5 SWT1 EXOSC3 AC211433.2 TMEM59 NR1H4 RPAIN HEATR5A-DT MIR378C HDGFL2 TUBB2B
CISD2 EFCAB13 LINC00972 INHA RABAC1 MICOS10-DT MAP3K9 CETN3-AS1 H3C8 AL158151.3 LOC403312 RASD1 RNU6ATAC CTSH SNORA73A KLHL6-AS1 DAP-DT STIM2-AS1 ENSG00000243347 HSD17B7P2 EVX1 SLC26A4 PRADC1 TDH ENSG00000240935
ENSG00000264527 SEH1L KLHDC3 CCNB1 AC090360.1 FAM120B OFD1 SYT7 CARMIL1 PURA BRMS1L PLA2G4E-AS1 ROBO3 CLIP3 FAM53A DNAJC21 HDGF IL10RA ADH5 SNCAIP-AS3 SYT11 NAXD AGPAT4 SS18 GARRE1
CCDC187 LINC02361 RNASEH1 AC096736.1 RGS9BP ENSG00000279063 NSFL1C NTN4 CYP2J2 ENSG00000187812 RBM17 CCNDBP1 GOLGA5 RILP ENSG00000271538 ENSG00000239539 ENSG00000267530 FUZ ENSG00000267082 HDGFL1 LOC124900192 SLC27A5 XRCC1 ENSG00000230400 RRBP1
ENSG00000258924 FLVCR1-DT TMED7 PRR14 AL035425.2 C20orf96 CXorf58 GPC1-AS1 GALNT7-DT ZBTB1 PRKCZ-AS1 PPEF1 NUP58 STEAP1 MTCO3P12 ZNF446 LINC02739 FBXO41 TSPOAP1 HLA-DMA ENSG00000231827 ZNF470 OIT3 ENSG00000267336 GOLGB1
AIPL1 ATCAY UGT3A1 TRGV2 DTNB PIANP MIOS INO80C TOMM6 OXA1L PARP6 ANKRD36 NDUFC1 NKAIN4 FSD1 GCN1 GJC3 EXOC1L FER1L5 OXCT1 ADAMTS13 LINC02029 RBFA AP003031.1 HIF1A
ZNF615 ENSG00000263917 AL357314.1 ENSG00000214369 TFPI2 NTF4 FRK LOC105370777 EXOC6 CENPB STARD3NL THAP12 ZFR2 MYBBP1A SSR1 CFAP74 SARAF HCRTR1 LOC100131496 SERP1 CDC27 AL136982.7 COMT ZNF780B PATL1-DT
MCM8-AS1 MPO MARVELD1 MGST3 ENSG00000271181 PRG4 UBE2I-AS1 THAP10 ARHGEF33 PLXNA3 ENSG00000139323 CLEC4GP1 H3C1 EHBP1L1 AC012464.3 ST6GAL2 AL133551.1 ENSG00000282975 ISL2 ID2-AS1 WDR86-AS1 DAPK1 BPNT2 FOXM1 DIAPH3
ENSG00000267322 KIF1B PRUNE1 CDSN TFAP4 SKIC3 LIN28B-AS1 LOC124900414 TFCP2L1 ENSG00000224727 ENSG00000250634 ENSG00000261349 SLC7A2-IT1 ZFHX4-AS1 ENSG00000225422 AC108448.1 SLC41A1 CLTB MPP3 ENSG00000254487 SAMD11 IBA57-DT CDONP1 EIF2S3 FRMD1
ADCY6 CTBP1-DT FAM156A DZIP3 MSX2 URB2 PCDHB3 ENSG00000258325 TMEM145 MYOM2 WDR49 ZNRF3-AS1 ZBED5-AS1 SNHG29 GOPC HKDC1 AQR METTL15 ADAR ENSG00000269037 CTR9 CLDN2 ENSG00000235058 MAGOHB ENSG00000256035
ZPBP MCM8 B3GNT3 KCNB1 USP28 GPNMB AC010320.1 ACOT1 AC245140.2 HMGA2-AS1 ZNF713 SMIM35 PIERCE1 KLHL22 EGR1 AC074032.1 SUCLG1 POU5F1 NPIPB2 OGDH AL034374.1 CEP126 PNCK MRPL44 PARG
ENSG00000232725 AC037487.2 AC018638.7 SEC14L4 PRMT9 ENSG00000260159 CYP4A11 STING1 LINC01433 ARSL CHD1L ZNF184 ENSG00000181135 AF106564.1 YBEY HNRNPL ABCC6P2 SAMMSON SGO1 MSANTD2 ZNF880 APOM AGA COPS3 DDX11L5
MYO9B LINC01511 KLHL28 SRRD KCTD12 WDR12 KLRG1 ROCK1 ENSG00000278966 ZNF324 SLC27A4 SAXO5 LINC01756 GNPAT GABPB1 PHF21A RNF13 TMED2 MT-TH BATF2 ABALON AC069213.1 EMX1 CGN HLA-DPA1
PPP1R7 WNT11 G3BP1 LINC00678 RYR3-DT MIMS1 RAET1G ENSG00000278647 ORAI3 RAB35 SOS2 NRXN3 MIR6729 TUFT1 HAUS4 LOC124902923 CT62 ENSG00000272057 ZFHX2 ASL REL ENSG00000228044 KCNE5 TTTY15 TMSB4X
ENSG00000267140 LINC02470 SMAD7 RNF181 BX323046.1 ENSG00000269403 PDSS2 ENSG00000251161 COMMD3 AL392046.1 RPS6KC1 CACNB1 RSAD2 LOC110467522 ENSG00000255254 LINC01864 KDF1 FBXO24 LOC105372424 LARP1B IFNGR2 RNU5E-6P RAPGEF5 KAT2B LOC102724511
KPTN CCL3L3 TSPEAR-AS1 EDEM2 C9 THEM6 ZNF384 PRLHR AC104461.1 ERCC5 SURF4 KANK4 AC104662.2 GSPT2 ENSG00000226938 ARHGEF39 ENSG00000226659 OAS3 FMN2 CTSA PCDHB9 ENSG00000260572 PCBP4 KXD1 CENPL
TMX2 ENSG00000244560 ENSG00000269516 TSTD2 ENSG00000267125 CEP152 SLC7A14 RBM4 CNOT7 ACTR1A CMTM2 SREBF1 SART3 AC022784.6 TAOK2 RHOB SLC33A2 PIP TWIST2 EBP MIR4519 SH3GL3 NOC4L ENSG00000280046 AL589843.1
CCDC9 NELFCD ELAC2 MLNR TMEM245 ENSG00000281741 ENSG00000232486 SNORD95 ENSG00000270332 CCDC97 DCAF12 PRR11 MTO1 ENSG00000243024 ENSG00000241043 ZDHHC1P1 NKAIN1 POU6F1 C15orf62 DNAJA4-DT TBC1D2 RPS15P2 AFM MYO5C MEPCE
SLC7A10 HOMER2 ZNF573 ASXL3 ENSG00000235501 COPZ2 PDCD10 OPRD1 SPATA32 OGFR-AS1 SIGLEC1 WASH6P SLC25A33 ENSG00000235945 LOC124907725 FAF1 RPL5 ENSG00000224916 CD55 BLTP3B GNG4 GPT ENSG00000235695 DUSP11 LGALSL
AL118558.4 HSD17B1-AS1 POR AJAP1 ENSG00000223559 SANBR TRIM9 ENSG00000272259 AL031598.1 SEMA4A AC104564.3 ENSG00000272410 LAS1L SLC1A1 ITPR1-DT SNORA49 COPS9 MBTPS1 SMIM24 ENSG00000278915 AC005786.2 APMAP DDX19B ZNF562 NAP1L6P
IFNGR1 ENSG00000268858 MACROD1 ZNF260 AC004233.1 AP000842.1 ABLIM1 ST3GAL1 ENSG00000280412 GLTP ENSG00000273272 MIR6735 AC007193.1 AC120498.6 H3-3B ERLN ZFAND3-DT RPL26 MIR6813 CPS1 UQCC1 NFKBIA PPAN CSTF3 PTPMT1
CRYBB2P1 ENSG00000268061 ENSG00000237863 RAD23A RNMT ENSG00000255508 MTMR4 EP400P1 AC139149.1 WWC2-AS2 CANX ENSG00000249319 PDGFC AC010525.1 RALB ZNF20 HNRNPU GALNT2 NDUFS6 ENSG00000230658 VIM-AS1 ATP8B1-AS1 AC078846.1 MIR6720 DPY19L3-DT
DRGX COX6C RPH3A HINT1 EBAG9 KLHL32 RITA1 FHL1P1 EIF2S2 TPRG1L AC006449.1 NFKBID C1GALT1C1 MIEF1 INAFM2 IRGQ AUNIP PEX13 UBTD2 MEIS3 BRPF1 LRRC37A15P ENSG00000227038 ZMAT5 DHDH
MRPL48 ENSG00000170919 PCNX4-DT RNF141 RBSN PARP14 INTU ADAP1 AC096711.2 POLG-DT FTX TRAPPC12 CXCL12 ENSG00000267312 MON1A CRACR2B CCDC146 FASTK PPP1R14B-AS1 ENSG00000249599 HLA-DQA1 AC019103.1 LAMP2 FAM168B ADGRE2
LOC124905258 LINC02610 AAK1 MGAT2 TMPPE SHF ABHD17C ENSG00000260005 PHB1 CIAO1 HLTF-AS1 PLEKHN1 SNORC DCX COL12A1 LOC102724768 ENSG00000267022 AL500522.1 GDPD2 SNAPC4 AC074286.1 CPNE5 INVS ENSG00000258300 LSM8
PI4KB MIR3176 SLC35G1 PGAM1P5 EIF4E2 FAM13A AC239868.3 SOX17 SUSD3 HPN TACO1 ZNF655 EIF1AX ARLN SCMH1-DT TNFRSF18 YARS1 H2BC4 SRP19 SRD5A1 MITD1 FKBP4 COPRS AC005920.4 ILRUN
TMEM243 MAP3K2 ARF6 ZNF202 ZNF697 ANXA11 ENSG00000204060 EPS15L1 ABCC1 CCDC174 LACC1 ENSG00000204352 SEC14L2 MELTF TP73 NEDD4L PCSK6 LMAN2L TMEM191A ZSWIM7 ENSG00000226435 SCRN3 ECHDC1 CAPNS1 HNRNPF
RNA5SP416 ZNF524 MT-ND4 CDC50A PMVK AC004528.2 AC040934.1 IL1RAP ENSG00000270136 OSMR SNORD61 PRKAR1A FLI1 AC106028.2 GEMIN6 TAP1 MARK2 GOLPH3L VEGFA TMEM128 TSC2 RECQL5 TMTC1 USB1 RPL12
PRPF40A IDI1 ENSG00000259580 RAPGEF6 BUB3 EHD2 ADAM12 MIR548AL STUB1-DT UBASH3A CHRM3 CLUL1 BLOC1S2 ENSG00000227001 HSPA1A UBAP2 NOL11 BAMBI MAP2K1 ENSG00000264148 SYNPO2 SNCA-AS1 CD5 AL109945.1 PDE7A
TCEANC2 IRF2BPL GNA11 KCNH5 MTAP RBM33-DT ENSG00000224361 PUS3 ENSG00000064489 ZNF876P FZD2 MOCS3 TMF1 SMARCC2 ARMCX2 ZNF474 DCLK1 DPH7 CEACAM16-AS1 ENSG00000253379 LINC01116 RAB6C RPGRIP1 ZNF276 ATF7
ENSG00000215380 ZNF667-AS1 RBMS1 PCDHA10 WDR48 DLC1 CIC LINC02872 AL121578.3 TRIM25 PDZRN3 PCDHGA10 SDHAP1 ENSG00000230142 ARHGEF10L EDIL3-DT PTK2 RTN3 PIWIL4-AS1 ENSG00000197182 CYP2C18 ARMCX4 AC012676.1 C11orf24 SLC31A2
MARCHF10 LOC124900383 AL135905.1 AP001269.4 RNU1-151P AC078929.1 ZNF600 AC008608.2 DYDC1 RNF5 DIAPH1-AS1 HAGHL SOX10 PIP4K2B TTC17 RPL22 INPP5K SLC22A5 COPS4 ZDHHC11 GNMT SYP ENSG00000279708 FSCN2 ARL2
ZNF433 VASN TREML2 ATP2C1 SLC44A2 CALB1 CSF2 TXLNA MYH11 RPS15A ZNF639 MYORG AC008494.3 GPR153 LDLR LERFS DUBR PUSL1 FUT1 NEURL4 MIR4292 WNT5A ENSG00000260007 ASIC1 CLDN15
TRIM34 IGLV4-60 ENSG00000242797 AL512604.3 MIR4635 ENSG00000223012 MALSU1 AP001062.3 WDR35-DT MAGEE1 NDUFA2 ENSG00000254887 FCF1 NPHP3-AS1 OCEL1 DDB1 ATG16L1 ENSG00000214900 TBC1D30 FADS6 ENSG00000254013 SLC20A2 CDCA2 ZBTB22 IDUA
RUBCN ENSG00000237978 RN7SL525P ZNF423 AC100778.3 EEFSEC AC005828.3 POU2F1 KEAP1 TTC9 LINC01348 HNRNPH3 IPO9 BIK PHLDA3 LINC03146 GDF6 APOA1 CDH7 LRRC58 CA13 AL031705.1 CALM1 ATP7A IFI35
RNF175 RXYLT1 MID1IP1 ENSG00000256262 PAK4 GTF3C5 MYCBP2-AS1 AC106874.1 MPC1 PTP4A1 SCML2 CRY2 ZBTB7C CADPS SYNJ2 AC092119.3 IL21R ARLNC1 FAM20A ENSG00000103832 AC105137.2 OCIAD2 H3-7 ATP12A TMEM266
PTPRS AADAC HRH2 POGLUT1 LOC101927259 HAVCR2 XRCC6 RNU6-110P ENSG00000260549 C5 PAFAH1B3 ENSG00000213061 LIG1 VOPP1 EDIL3 CABP4 CIRSR UCA1 CYP11B1 SDR16C5 CHIC2 ENSG00000181222 LEFTY2 RGPD4-DT ENSG00000269095
ENSG00000227036 PRKN CBLN1 DSCR9 CAND2 PRMT6 APOB GANC SYNE2 LRMDA RAC3 CA2 ACSL1 LNC-LBCS CD53 SERPINB9 TLR10 FANK1 CCDC74A CDC42EP4 ACMSD RN7SKP179 KAT7 NPW ODAD3
GXYLT1P7 LPCAT1 KLRG2 GRK2 TBC1D10A LOXL1 DEDD EIF4H USP5 ENSG00000213228 EEPD1 EPSTI1 ENTPD5 ENSG00000225138 GCKR GLCE ENSG00000251521 FRMD4B SPRING1 AC138811.1 GAK MEF2A ACCS ITPKB ABCA5
NECAB2 LINC02446 ENSG00000259115 ENSG00000242737 RWDD2B TRA2A ENSG00000234509 H2AC14 PBX3 RPS19BP1 FBXL3 AC107294.1 ENSG00000236519 LGALS8 AP001970.1 KRABD2 ENSG00000255347 RBFOX3 SPART ENSG00000144455 RPS2P50 CDH13 APOC1 TMCC1-DT RNF214
LOC101926907 GPSM3 FAM133A ENSG00000272081 AP003071.4 TBILA ENSG00000281348 CLPP LYST LINC02015 TOMM22 SP4 AC106820.4 FLVCR2 RIC3-DT ZNF493 ENSG00000232354 ERCC8 HOXD9 ID4 CYP46A1 ARPP21 ANAPC7 CYP2S1 PPP3CB
ZBED3-AS1 TMEM114 RTBDN HSF1 RAB11FIP1 ARPC3 LINC02078 FGD1 CHODL KIF5C LINC01159 RTKN2 ANKMY2 SHKBP1 ZBTB33 DNAH7 SP110 ENSG00000273299 FRMD5 ENSG00000255121 CABIN1 ZNF714 RNF220 ROGDI IL12RB1
LOC124904795 RNASE4 EEF2K SCFD2 GABRA2 PIK3CA-DT ITLN2 OPRL1 TTC12-DT DLG3 MAP3K7CL GPR135 GPS1 NOP58 LINC00540 CNOT6 ENSG00000269388 ENSG00000267582 PIGF MAL2 MRFAP1L1 LOC101929073 PCCA AC006511.4 SRP72
LEPROTL1 PCIF1 EPB41L5 FOXI2 AC092535.4 LNCMB1 RCC2 SPATA2 AC104653.2 AC132938.2 SCN3A MIR4492 ENSG00000249152 UGT2B10 AL354919.2 ENSG00000264575 TAF13 KCNIP2 SLC7A6 TFEB RDM1 SLC43A3 MRGPRG-AS1 TH2LCRR TBC1D22A
SLC26A2 TNKS2 ENSG00000268575 LINC01485 AC078852.2 CDK13 UBE2D1 PDLIM7 ENSG00000232352 CD200 TSEN2 CSTF1 TMEM87A CNNM4 NFYC C8orf34 XTBD1 MAN1A2 CTTNBP2 PTPRF LINC01210 ZDHHC19 MSC-AS1 SEZ6L METTL16
RNU4ATAC SLC12A2 OSGEPL1-AS1 ABCB6 MGA ENSG00000279744 TARS2 AL133343.1 PCTP SULT1A1 REPS2 PSMB7 AC087276.2 MTFP1 DIS3 ENSG00000184068 RPS6KA4 BTBD3 GRIK1-AS3 LINC01852 KCNH6 EDN2 SNHG16 ENSG00000272693 LRIG3
UTP15 CLUH SYNGR1 UTP4 AL109811.1 ZSWIM4 LTB4R2 MTA1 TPT1 ENSG00000278773 NRCAM SET H2BC12 ENSG00000267764 ENSG00000283494 CELF1 PAPOLG GREM2 TMCC3 MIR4281 GIMAP5 USP36 GAL3ST1 CDK10 MTCL3
PVT1 POLR2K GYG1 EIF2AK1 MRPL18 ANXA6 LINC02037 DLG2 ATP5MJ ENSG00000234775 SMARCC1 ITGA6 ACSBG1 FBXO42 RFX8 PDZPH1P AC010719.1 CEP350 TOR2A ENSG00000279407 RTN1 SEC61G-DT RC3H2 EDARADD DCHS2
LOC102723566 ENSG00000258539 PDZD11 HDAC5 HOXA9 TSNAX-DISC1 GRINA TRIM39 GREB1L KCNC4 ZNF613 WDR5 LINC02482 IQCN AC027243.1 SCAMP4 IFNLR1 NAT14 RABGGTA MIR4632 RBM19 LINC01366 DNAAF1 NFAT5 SLC22A15
NAA50 CCDC117 SLC22A4 CEP164 LINC00853 TMEM186 AL355075.4 PRDM8 FOXQ1 UBALD1 ENSG00000215447 LARP1 G6PC3 CARS1 INTS6P1 NHSL1 ENSG00000228065 SOCS4 PEDS1-UBE2V1 EXTL3 MAPT-IT1 ATP5PD ADAMTS17 ATXN7L3B MCM5
ENSG00000218180 ENSG00000266202 DTHD1 HIF1AN FAM124A PADI4 MAP3K20-AS1 NOVA1 LPIN2 C1orf167 ENSG00000225585 TMX1 ZNF444 UQCC4 WWTR1-AS1 FILIP1L AC015802.4 FAIM2 ENSG00000270889 LOC124900395 PSME3IP1 CDK7 BTBD7 TEX38 AC091729.2
CENPS TMEM240 VWCE PITX2 S1PR2 SCN3B GPAT4 ENSG00000214999 FOXA1 MMP24OS PGLYRP1 ZNF14 MTRR ENSG00000183308 RPS16P1 GDAP2 DZIP1L UNC79 ENSG00000230914 CIRBP-AS1 GPM6B ERO1B RTBDN-AS1 FGF16 CBLN2
ANKRD13C-DT ENSG00000279069 ALMS1 PARP12 SLA2 RNF4 MBTPS2 AL161645.1 ZNF318 LRRC4C AP005329.3 ZFYVE19 ENSG00000228917 POMP CCT6P1 RNVU1-2A IQCC TENT5A PTCD1 VPS36 TMEM184B SHOC2 PHETA1 R3HDM2 YOD1
SYNGR4 AC005288.1 KLK4 ZNF143-AS1 SLC22A7 ULBP2 SEMA4C UNKL-AS1 HSPA4 HOXA5 ZNF316 EIF4E CYBRD1 MYBPC2 MAP4K1-AS1 AC010198.1 DXO RANBP10 GUCY1B1 XXYLT1 ENSG00000265794 PELP1 DHRS7 BMAL1 MEGF9
OSGIN1 ZNF320 CSAD MAPK8IP1 KHDRBS3 ENSG00000253445 AC007637.1 AL359182.1 MTBP WHSC1L2P L2HGDH TMX4 SLEAR TMEM220 RBM14-RBM4 TATDN2 VRK2 STAU2 SLC25A26 VWA7 NCOR2 AC010894.3 ASIC2 ZNF69 TRIM36
EXOSC7 SETMAR ENSG00000258959 DLGAP1-AS6 AL021878.2 FKBP3 ENSG00000279087 LOC105371899 ZNF443 TBC1D8 ENSG00000267268 RAD1 KIAA1143 RN7SL606P ZNF23 IFT74 CNNM3 BCO2 ENSG00000223398 MBD3L1 AC004771.4 BCL2A1 MEIOB AIMP1 TTC7A
HOXB2 FAM20C LOC124901405 CACNG5 ENSG00000235924 FREM3 PDXDC1 APIP PDPR HMBOX1 RELL1 ENSG00000203709 ZNF200 TCTN3 ENY2 DNM1P46 HYOU1 DDX55 TCEANC STOM ENSG00000272384 ENSG00000278982 CARMIL2 ENSG00000237879 ERICH1
LYZ LINC03143 FBXO11 CLTC FOXO1 MSH4 ANKRD42-DT TRAF4 LYG2 B3GNT2 MACROH2A1 ENSG00000280359 RN7SL444P AC108002.1 PLEKHA2 CKAP2 C11orf98 NOTCH1 AC010997.2 AL139246.5 ZNF66 RNF14 GBGT1 AMIGO1 CSRNP1
PMEL RASSF5 DCTN4 BRI3BP MT1H ZNF365 MRI1 WASL NT5C2 MLST8 MAP2K5 FXR1 ZNF584 HIGD2A TYMS MIA UIMC1 RYR3 ZNF257 SUCLA2 ENSG00000251670 ENSG00000280311 ENSG00000224758 ZSCAN1 XPOT
AC110285.6 NRN1 SPESP1 TBX21 OSR2 SLC6A11 CCNY C19orf33 ENSG00000283064 PLCH2 KRT222 SH3KBP1 ENSG00000265008 KIF20A DNHD1 HECA LRRC14 SLC6A14 SKA2 CCR7 COMMD6P1 AP5M1 GNG3 LHFPL1 AC022154.1
DBF4B ENSG00000214433 ESYT1 AL513320.1 TAGLN AC008115.3 PPP1R3C GPR20 LOC105369728 PDIA5 ENSG00000180385 C6orf136 FYCO1 METTL14-DT PRKD2 HOPX TP53AIP1 TASOR2 SCO2 STAG3L4 RPL23AP82 GMPPB HOXA4 PCDHB13 GNAS
KASH5 MIR6802 AP001412.1 TOMM5 TTBK2 RSL1D1 ENSG00000269110 NECTIN2P1 XPC SCX CAMTA1 F2RL2 CEP290 AL358790.1 ISOC2 AC021188.1 NPM1P39 AL020996.1 PPP1R15A BRAP RAB31 SELENOV SP5 FSD1L ENSG00000271150
AC098850.2 ACSL6 CTNNB1 ARHGAP32 SRP14-DT PANK1-AS1 LAGE3 ENSG00000272192 KCNT2 ZNF609 WFDC2 ZNF440 BTG3 ENSG00000257221 PBX4 AL591030.1 LAYN AMT AC112176.1 ENSG00000259784 CCNYL6 AC008738.2 CNEP1R1 PTCD2 LCA5L
TPI1 LYPLAL1 SCHLAP1 ENSG00000229485 CPM LINC00491 C1orf74 LOC101927661 MTARC2 ENSG00000261761 PECR NUP42 LRRC28 ANKRD44 PANX2 PPM1B CEP85L CDRT15P3 PIF1 ZMYM3 LIG4 NELFB ZDHHC17 SYPL2 PTP4A3
UBN2 RBM7 SLCO2A1 AL121761.1 RPS2P37 AC002368.1 NGRN ATP1B1 ENSG00000260537 F5 ANKS4B ZNF592 KCNC3 IQSEC1 LINC02069 AC010319.5 ALX4 DLEC1 RGS6 CSPG4P13 CPNE3 ATP6V0A2 CEP70 MIDEAS ITGAE
AC009126.1 NEK5 PLCH1 ZNF511 GNPTAB ZNF2 ALPP ENSG00000255921 BET1L DSCAM ME2 HMGB3P22 GMFG TMEM175 PDE9A COQ9 ENSG00000267144 C17orf75 DCAF7 TUFM ALDH16A1 HDAC10 RNA5SP410 ENSG00000279579 PIWIL4
RN7SKP168 TMEM161A UQCC6 TRAPPC13 LILRA2 IRAK4 LCN6 GABRA3 IFI6 TNFSF14 STMND1 TEDC1 ZNF660 LINC02957 MCM4 ENSG00000257342 MIR4500HG AL161668.1 UTP20 COQ8A METTL25 CNIH2 AL354836.1 TMPRSS9 MAN1B1
LINC02981 EPHA10 TAT-AS1 SLC25A1 GATD3 RASSF3-AS1 SKA1 ENSG00000251322 ZNF664 QTGAL PRKAG2 ENSG00000268849 FARP2 TRAPPC14 GPRC5A HTATSF1 ENSG00000251535 ENSG00000267282 ENSG00000265257 SPACA9 MIR6807 TSR3 HPCA HDAC4 FSIP1
MCIDAS ZNF549 TRBJ2-3 KIF21B SLIT3 Z97653.1 AL031717.1 TYW2 TIAM1 ZBTB10 AC099811.5 TMEM161B ENSG00000256725 ENSG00000279781 LINC01973 STAT1 AL161669.1 PPCS KCNK12 PHACTR2-AS1 TMEM150C C7orf25 MAP1S ENSG00000267002 LOC105372244
MAP4K1 PIH1D1 SUB1 GREB1L-DT ACTR3 CLSPN COLEC11 ENSG00000279881 AC008115.1 NGDN ZBTB43 RAP1GAP TLE1-DT WDR45 STK38 H1-4 AL592430.2 LOC124904535 AL669970.3 BRINP3 MIR3928 LUC7L ENSG00000253227 SUZ12 ANKRD29
FAM86MP DDX18 LINC01410 MAT2A ABCD2 ENSG00000171714 BOD1 HLCS DAND5 RPS13 FRMPD4 VPS39 SLC9A2 CNTNAP4 PM20D2 MARK4 ENSG00000257921 MCM3AP TMEM14C ZKSCAN4 MRTFA ENSG00000234261 ENSG00000196301 ENSG00000259475 C8A
ACVR1C ERLIN2 SLC30A3 COPB2-DT RNF145 MIR1538 PANK1 MMD2 LINC02931 RNVU1-18 PDE8A ZFP1 CMIP RNU6-316P MIR6126 SP140 DLG1 NDUFAF6 SALL1 ENSG00000251279 C11orf68 MZT1 YPEL1 CACNA1H RBBP9
RAPGEF3 VPS13A-AS1 MYBL2 AC027801.4 MXD1 KCNK2 LTV1 ENSG00000272916 AC027682.3 AHI1-DT CLASP1 APOBEC3G ZNHIT1 AC018809.2 AC010907.1 LINC02965 CHP1 MIR4428 SHOX2 CAMSAP1 KCNQ5 FERMT1 LOC101929538 ZNF582 ZNF649
AC009086.2 ENSG00000233877 FAM41C DCTPP1 SYCN ANKRD7 GOLGA8B PTPRJ ENSG00000255679 ZSWIM1 ZNF138 ELF4 CHD3 DSTYK GRB10 SNAPIN ENSG00000232298 TP53INP2 ZBTB20 IL23A LOC400026 SPTB TLX1NB DHX33 FUS
FAM149A ZNF273 HYAL2 SEL1L3 SNORD33 AC011472.3 CLCN2 ATP8B4 CUL9 ENSG00000261487 ATF3 FSCN1 ALDH9A1 AC002553.1 CEP68 SYNJ2BP NEXN ENSG00000178882 SUPT4H1 H2AC25 ZBTB5 GRAMD4 PCM1 NAA30 HSPA12A
OTUD4 CCL22 PRPF31 ELP2 RNU6-1222P RNF19A OCLN ALB PIK3R4 TET1 FCAMR FOXL1 ATPAF1 TMEM60 MTARC1 CCNL2 AC129510.1 ENSG00000264860 ENSG00000273432 CR1L ENSG00000254670 SLC35A2 ENSG00000240490 ZNF287 CDC42EP5
H2AC11 AC022509.4 MIR3907 DDX24 FBXL19 SNRPD2 SLC6A13 GNAI2 AC110769.1 TIPRL APPBP2 AP000892.1 KCNH7 ENSG00000277324 AC009139.1 MPZL1 ATG4D MYO3B-AS1 LOC124900516 C19orf48P LOC400627 HSD11B2 KDSR KRT18P14 BRD2
AC106799.1 CENPP UBE3B APAF1 ENSG00000259319 B3GNT4 QTMAN GAS7 THADA AC079766.1 UBE2K HRC DENND5A SLC2A6 ZNF354A TMTC3 WDR6 MED28 GPATCH2L MPC2 ASIC3 STYK1 PNOC ZNF826P C6orf52
BLOC1S1 NVL NR2C1 RANBP3 NBN AC134349.1 ARPC1A ENSG00000283151 CCS NPM3 ZNF837 OR7E156P ALOX12P2 BSDC1 XPOTP1 PLCB2 AL359237.1 ANKLE1 LOC284798 SHH GEM ENSG00000251569 NEFL EIF2A PELI3
CTSZ ANOS1 GYS1 ERAS IRS2 PRH1-PRR4 UBTF TBX5 TMEM9 AURKA AP001063.1 LAMP3 ZNF574 ITGB1-DT ENSG00000278013 PPP1R9B MZT2A LOC102723335 THAP7 GTF2H5 GRHL2-DT CNGA4 MALRD1 RHNO1 PTPN14
RFK FAS IGFBP7-AS1 IRF8 LARP4B-DT PTH2R IL6 SFTPD FRMD6 PTEN AC007100.1 ENSG00000264443 METTL25B PAQR6 C16orf46-AS1 ENSG00000251131 TP53I11 SNORD45C DNAH1 MIR4525 LIPE SLC1A5 TMED4 PTH1R MT-RNR2
NR2C2AP ENSG00000279817 LMCD1 ENSG00000279339 MIR4279 LINC02674 UBL7-DT SNORD1C USP7-AS1 PVALEF GLI3 SFXN5 KCTD3 METAP1D APLP2 ING1 ESRP1 EXOSC2 BCOR C20orf204 HOXA-AS3 ZNF793-AS1 DOK6 UBXN6 ATOX1
LRP4-AS1 FGD6 AC079305.1 PSMD10 NR2F6 CCND3 PPP4R3B ABCD3 TMEM179B TPO Vault-3 DNMT3L GPATCH4 AC008825.1 F7 SLCO4A1 MCFD2 RPL37A-DT SH2D3A NECAP2 LOC124903852 SNX25P1 C3orf85 LINC00856 TSKS
ZNF430 C8G ENSG00000229582 SLC35D4 ENSG00000226400 ENSG00000254692 PCDHGC3 ZNF878 MRRF PRR22 H3C9P ALDH2 ENSG00000275929 KANK3 ZNF841 ENSG00000251148 POLG2 ABCB11 ENSG00000196951 MICU3 EFNB2 WAPL-DT DYNC2LI1 EVI5 LEMD1-DT
CT75 ATP6V0E2 UBXN7 GAB3 RCC1L HEXIM2 SMYD2 ENSG00000261608 TOM1L1 ZNF668 LIN9 AC026458.2 CCDC22 IGSF22 ENSG00000279605 ZNF791 ZC3H3 ENSG00000233108 TOR1A IDO1 FLAD1 HCLS1 PRSS41 TGFBRAP1 PRR16
POLR2F-AS1 GOLGA2 RNA5SP415 SMG6 ENSG00000215878 AC233992.3 LIG3 GMPPA LMNTD1 NDUFB8 ENSG00000267280 ZNF169 RER1 ZC3H13 LINC00707 BNIP3 TMEM125 SLC35A1 S1PR3 EML2 LPGAT1-AS1 RPAP2 GALNT4 BCL2 NSMCE4A
STT3B ENSG00000188460 SBK1 RRS1-DT SIX4 ENSG00000260430 TBC1D29P KCNJ10 RGCC SCARNA2 IFNL4 RELN PLEK PSTPIP2 ENSG00000279497 APP-DT ENSG00000217643 DCXR-DT GOLGA4 DLG4 OTUD1 COXFA4L2 HPF1 PTPRT ENSG00000224579
GABARAPL1 ENSG00000271857 UNC80 FOXK2 TRBV13 NSUN2 RBM28 LOC124903567 USP39 PREX2 PABPC1 PROC PCOTH TFG CHGB MED15P9 MAOA HABP4 TESK1 TMEM235 DEFB133 COL4A5 PIGW SRF MIR3667HG
RAC2 FKBP14 HNRNPA1 TTLL11 CSMD1 LINC02166 SPINT2 TZMP1 ENSG00000206120 ENSG00000228624 MEF2C-AS2 BATF3 EEF2 LOC105369306 ANKRD23 GCNT2 ZNF677 SSX2IP ZNF41 QSOX1 LOC124901355 LOC102546299 OXCT2 ENSG00000264775 AC024267.6
RBX1 SMC5 DPY19L2 TCEAL4 ENSG00000203546 LOC100996437 AP1AR GLMN NIPA2 RPL31P52 H2BC26 KIRREL2 HIPK3 NDC80 PTPN20 ENSG00000255790 LOC100421386 AL135960.1 LINC02202 ZNF616 EIF3F TMEM229B ADIPOR1 ZNF721 SLC25A4
PIK3CD ZFYVE9 HIBADH LINC01586 FBXO6 ENSG00000233352 ENSG00000235366 RNF41 ENSG00000239911 CDKL5 NDUFS5 SMIM14-DT LOC105373888 FBXO39 TMEM170B KCTD13 ZNF808 ENSG00000105889 MRPL49 MAP3K7 CRAT CFAP46 AP1G1 ZFAS1 MIR3621
CAMK4 IL34 NUDCD1 NOP10 PNMA8B ENSG00000260992 RNU6-883P COX7C GPAT3 NUDT16L1 ZMYM6 PRXL2C ZNF84-DT HPCAL1 CYTL1 PPP1R3F ABCB8 SLC4A1AP KANSL3 RMST AP001496.2 BOD1L1 AC022140.1 SLC35F1 RPL32P3
PYROXD1 STMN4 ENSG00000271880 RN7SL555P STC1 ENSG00000215156 TIPARP APEX2 SEPHS1P6 SIRT6 SCAMP5 NDN MOGAT2 ENSG00000196605 ROBO1 MIER1 CERK TAOK1 ERG MIR6763 GNAT1 RNU7-27P PEDS1 GET3 MRPL15
INO80D AC103952.1 NUB1 SPRYD4 AC092810.3 SRGN AC026202.2 ZNF579 SNORD49A NHS ENSG00000280132 ZNF480 IFT38 LAMB3 LINC01767 RNASE2 RNU1-38P LAMP1 UFD1 ZNF486 RGL2 COPZ1 SMTN CRHR1 MIR548AW
OSGEP CD40 CYP1B1-AS1 HAVCR1 MBOAT1 CATSPERQ ENSG00000269968 ZNF56P ENSG00000279487 ZNF385A PMP22 NRG1 TSPAN4 FENDRR PDGFRB COL3A1 EREG RPS6 MIR148A EPM2AIP1 RNU1-5P ZNF449 UNC5CL MGRN1 TOR3A
AP2S1 TRPM5 ENSG00000245261 RABL2B LRIG2-DT RN7SL750P STAG3L3 ASXL2 ABHD3 WRNIP1 ASB1 ZFP2 ESD ADAM29 ITSN2 RNH1 PDE4D-AS1 GART CENPE HMCN1 NOCT LRRC73 LOC105378305 MARS1 ENSG00000224806
DDX3Y TSPAN17 RECQL HSPA12B RAB11FIP5 PANK2 PCDHGA5 TMEM140 MCTS2 MS4A14 ENSG00000283352 CCT2 PHACTR1 ENSG00000278999 TRBJ2-1 DNM3 F9 IGHV6-1 LNX2 ADAMTS1 ACOXL ACAP2 ENSG00000271119 DSP SDAD1P1
SUSD4 GPHA2 CCNI TANC1 ENSG00000228274 AC010761.6 DHCR24 HSPBP1 TLE3 EXOC6B IMMT LOC124904613 CCDC169 LRRC9 DUSP23 BCCIP ZNF280A ZNRD2 RN7SL472P UQCRFS1-DT H3C6 MS4A6E AL449423.1 PIGG SEC22C
CLSTN2 CFAP298 TSPAN11 DNAJC27 TNFRSF10A-DT INF2 ORC1 LINC00467 GYPC AL512408.1 IL17RE BDNF-AS AL356652.1 PLEK2 CDH2 ENSG00000267416 TMEM192 TRIM26 SEPTIN7 ENSG00000229785 TMSB10 MIR193BHG CHAF1A F11 CST9
ENSG00000178081 CXCL5 ECT2L CDIP1 LINC02893 SYT9-AS1 ERMAP TROAP EID3 AC233728.1 RHOG CARTPT ZDHHC20 LINC02363 SLC16A10 SPR SIRT5 ENSG00000260924 RAB23 JAK2 CKAP2-DT CCDC134 NFKB2 LAMTOR1 CRHR2
MSL3P1 ENSG00000275944 ENSG00000267552 HEY2-AS1 HSPA7 CCDC167 ENSG00000249116 PATJ PPCDC ENSG00000188707 PRRG1 AFTPH GOLGA1 TSEN34 NHP2 TMEM18 CT70 ANGPTL3 NAALADL1 ISY1-RAB43 TSC22D3 ENO1 GORASP2 PIGO SLC22A31
ENSG00000276670 RRAS2 VIPR1 PRR5-ARHGAP8 AC093627.3 STAG1-DT SNX20 AFAP1-AS1 MKRN1 TUBB2A PHLDA1-AS1 CCDC144CP USP37 APLF KCTD16 DCPH1 MAVS L3MBTL3 ENSG00000230138 LY6S-AS1 RASA3 ADGRL1 MRPL3 KRT18P9 MLEC
RNU6-431P H1-3 ENSG00000255200 AC135048.3 RPS12P29 LINC02193 RCL1 NOB1 SCAPER AL627171.1 PCDH18 AC008622.2 TMEM219 TESMIN ADCY4 ENSG00000233885 RBL2 GPR85 ENSG00000226330 AL162171.1 TTC21A INSIG1-DT FAM219A THYN1 PSMD9
CHPF CRTC1 RRN3P1 IL3 ENSG00000279329 ELMO1 SESTD1 ENSG00000277112 THUMPD3 ENSG00000218980 PGPEP1L EHBP1 GATA4 ENSG00000273167 TDRKH NIPSNAP3B ENSG00000177337 AC119403.1 ENSG00000267120 TRIM58 TSPAN14 SFT2D2 KCND1 CCND2-AS1 PDIA3
ERV3-1 B3GAT2 CISH TMC4 RSPH3 LOC124908064 TMEM259 HM13-IT1 SLC26A1 AQP2 MIR4449 SIDT1 SMO CELSR3 B3GALT2 ENSG00000228265 PJA2 CFAP73 DUSP8 DMTF1 ENSG00000219993 SLC26A11 TIGD5 U47924.1 LPP-AS2
GOLGA4-AS1 CENPT DDIT4L-AS1 PAXBP1-AS1 RIMS2 TBL3 ENSG00000250264 MICU1 AL672277.1 SPIN2B PCF11 ZNF517 G2E3 MIR302D ENSG00000233483 COX19 ZNF217 SEPTIN5 PPP5C CDCA3 F2 ENSG00000233966 RAE1 ANXA4 SLC16A5
RNA5SP244 CHRNA3 ENSG00000198948 AC026471.1 MRPL36 RRAD MUC12-AS1 PGCKA1 LINC00304 KLHDC10 PTCH1 RNU2-2 DISP3 CASS4 URGCP-MRPS24 QRICH1 CPA5 PIK3CA FAT4 COL2A1 MRPL20 LMO2 ENSG00000233937 LINC02076 TAF15
STAT5A LOC100420127 POF1B CPEB2-DT ZNF341-AS1 ENSG00000229647 ENSG00000253853 AC009097.4 PHLDA1 MIR142HG PIGH MUC6 NRBF2 ENSG00000278957 KRT18P15 POLR2J3-UPK3BL2 AC005746.2 GLUD1P3 ACLY NR2F2 SLC7A5P1 PFN4 AC012508.1 LRRC3B OTUB1
CD9 AC019131.1 HPR CRACDL ENSG00000214301 EXT2 ZNF70 BCAT2 MIR23A ENAH ZNF558 UROS AFG3L1P FNDC1 TMEM107 ARHGAP44-AS1 LOC124906892 AC114730.1 TNNT1 FGF14-AS2 AC004528.1 TERT TRAF7 ZNF48 PGM1
RSRC2 ENSG00000151327 CDKN1B ACTRT3 NICN1 ZNF28 ENSG00000205361 FRG1JP CEACAM21 TRNP1 IDH1 AL445645.1 RNF43 ENSG00000233383 AL592301.1 LOC124900193 BARD1 BCL7B GPHRB KCTD18 HOXB5 ANO8 GAPDHS ARMH1 PYGB
PRSS57 NIPBL ADAMTS20 MBIP DSCAML1 HOXC5 ENSG00000240875 BFAR SIAH1 CKS1B LINC02139 AL023881.1 RUSC1 MAGEF1 FLT1 ELP3 LOC124907878 NDFIP2 LOC105375614 LINC03048 PRRT1B AP000769.2 ABCF1 NEURL2 AC084809.1
EPN1 PPP1R35 MIR4505 GPX6 ENSG00000280239 NUTM1 LHFPL6 MRPL20-AS1 TRIM59-IFT80 QRFPR ENSG00000236869 SCARNA13 DSEL METTL5 ENSG00000277782 ARPC2 MRPL9 ENSG00000269848 UBE2H FUNDC1 TMBIM4 COPB2 SH2B1 LFNG PIK3IP1
RPP38 MST1 DEPTOR ENSG00000255992 KHDRBS1 LINC01972 FBXL6 AC009133.4 PSMA3 ZNF148 TRAPPC1 ALDH3B1 MARCHF2 MECR POLR3GL FAM24B MAZ ENSG00000264845 MDC1 ENSG00000267157 PYGL MARCKSL1 RUBCNL EXO5 AC145285.3
FOLR1 RRAGC-DT BLTP3A ENSG00000237854 CCDC28A BAHCC1 NAP1L4 AL121672.1 SNAI3-AS1 ENSG00000164053 GOLGA7 UBLCP1 PHYKPL LINC-PINT CTDSPL2 PENK-AS1 SQSTM1 PIDD1 APBB1IP DLG3-AS1 ENSG00000270427 AC027601.3 RNF213 ULK3 DLX1
SNORA57 LCMT1 GGNBP2 TSACC CCDC14 THEMIS2 GSK3A ADIPOR2 ZNF823 ATG2A LRRN3 RASL10A TRIP10 LAMC1 ENSG00000279140 LYPLA2 HACD1 ACSM5 RNA5SP74 GGA1 AGPS-DT ENSG00000225979 TGM2 CTIF PPP2R5B
HELQ RNU6-1095P DCUN1D2 POLL MCCC1 PREB AC005785.1 CEMIP AC243829.1 COL18A1 ADAMTSL2 ENSG00000240063 HNRNPA3P8 AC010336.1 PILRB GFPT1 NPLOC4 P4HA2 IFT54 AC006547.3 ZNF519 AC011481.1 PRR35 PTGES3 ENSG00000272162
WSB1 ADAM22 MATN1 C19orf81 WDR91 MIR3143 BTLA TRGV8 LCLAT1 MIR185 ENSG00000258741 RELB TNFRSF13C ATP5PO TDO2 CLCN4 SCAF1 ENSG00000226856 GFUS NSA2 ISG20L2 AC068987.2 RHOA SUGT1P1 SCAF8
COQ10B MIR1295B LPAR3 RORA RYR2 CLPSL1 LRWD1 ENSG00000176222 LAX1 RUMY2 BSN SRXN1 LINC00391 BPHL ERFE ENSG00000228791 AC068898.1 ENSG00000272459 ENSG00000266149 MACROD2 ARRB1 RGS19 MAPK6-DT ZNF44 KLF11
HCG25 INPP5A FBXO25 SMIM43 ENSG00000169084 TMEM116 ATP13A3 C1orf53 DERL3 MIR1224 PCDHGB4 SPINK9 AL158832.1 FANCL VPS50 UBE2O MRPS15 KLF13 MICALL1 CTTNBP2NL ENSG00000226767 USP16 SLC16A4 UBE2L5 AC009097.2
STXBP2 TEX9 DACT1 TONSL GALT RPL23 DHH-AS1 MLPH UQCC3 FZD4-DT ZNF93 CLPTM1 C16orf95-DT TMEM129 SLC30A2 SHC1 ENSG00000253669 JRKL AL096828.2 HOXB-AS3 HYAL1 FHAD1 EAPP ENSG00000258186 LYSET
B4GALNT2 AC110285.2 SFTA3 SLC25A36 SDR42E1 AP3D1 C11orf96 ENSG00000234521 TXNDC15 RNVU1-2 RN7SL435P ENSG00000262633 PSORS1C2 ENSG00000279036 ENSG00000268163 ENSG00000250343 OAT AL359317.1 CORO7 LINC00632 MCF2L SNX3 JMJD4P1 MEIG1 ENSG00000229666
ENSG00000250159 SOX21-AS1 AGPAT2 ZNF473CR G6PD ENSG00000229291 SMAD2 VGLL4 MIR5589 RN7SKP250 LBX1-AS1 CIZ1 AC120498.9 RNF213-AS1 MGLL CABYR AGAP2-AS1 RSF1 ENSG00000228283 ZNF385C ZNF607 AEBP2 CRYGN ELOVL1 C12orf76
PTPRE APOC3 LINC02611 PANK3 CC2D1A STK32B AC078909.1 ENOX2 C2CD3 ENSG00000277830 EIF2AK3 IBTK DHH ENSG00000271474 RAD9A PLEKHG6 ZMYND19 MED12 ENSG00000229259 ENSG00000224616 CAP1 FAM76B AC027307.1 ZNF777 BBS2
CAPN10-DT PMFBP1 AP2M1 CCM2L NPY1R TMEM150A ANKDD1A FJX1 ARHGAP30 ENSG00000219681 STEAP4 FOLR2 AS3MT ZSCAN21 ZNF670 PTGER2 NEK2-DT SLC22A3 CCDC82 SNHG5 RPS21P1 TRERF1 ING2-DT BOP1 ENSG00000233672
ENSG00000283299 AP000757.2 PIN4 H1-5 MPZL3 PYCR1 EEA1 ONECUT2 ASB13 SSBP3 TMEM209 AL355297.2 KRIT1 FTMT AL512598.1 AC091173.1 NABP1 DAPK2 EPC1 FILIP1 SLC35G2 RAB12 IFI44L MAFA BMP2K-DT
ENSG00000234311 SNHG19 DMXL2 HMGA2 ANKHD1 EVL CEP170 ITGB1BP1 ENSG00000226200 LINC00839 ENSG00000283529 LRSAM1 ZBTB38 CYB5B BCR ENSG00000242242 LINC02265 LINC03100 ATG13 ZNF407 NBPF11 HYDIN CLDND2 HOOK2 TNFSF13B

Factor: TAF1 (TATA-box binding protein associated factor 1)
